Organism: Homo sapiens
Source: Orphanet rare diseases and associated genes

Associated genes (1):
- CTBP1 (C-terminal binding protein 1): disease-causing germline mutation(s), PMID:27094857

Disease: Global developmental delay-dental enamel defects-ataxia syndrome
Identifier: ORPHA:714399
Parent terms: is a Rare syndromic intellectual disability without multiple congenital anomalies/dysmorphic syndrome
